# erythropoietin receptor binding

Organism: Gallus gallus
Source: Gene Ontology annotations
Aspect: molecular function
Evidence codes: IEA electronic annotation

Binding to an erythropoietin receptor.

Genes annotated directly (1):
- RNF41 (ring finger protein 41): enables, IEA

Identifier: GO:0005128
Parent terms: is a cytokine receptor binding
